# PMC2433332__F3

Organism: Homo sapiens
Source: Harmonizome dataset PFOCR Pathway Figure Associations 2024
Set type: pathway
Association: protein-pathway associations extracted from figures in published literature
Measurement: association by literature curation

T-cell polarizing factors (Pathway Figure Optical Character Recognition, )

Genes (8):
JAK3 CD4 STAT3 TYK2 JAK2 JAK1 LAT CD28

Study: PMC2433332
Link: https://pfocr.wikipathways.org/figures/PMC2433332__F3.html
